regulation of exit from mitosis
Homo sapiens, miEAA, miRPathDB GO Biological process mature

microRNAs (1):
- hsa-miR-4700-5p
